Disease: Bartter disease type 5
Species: Danio rerio
Database: Alliance of Genome Resources disease annotations
Description: A Bartter disease that has material basis in mutation in the MAGED2 gene on chromosome Xp11.
Identifier: DOID:0110147
Synonyms: BARTS5; Bartter syndrome, type 5, antenatal, transient; MAGED2-RELATED CONDITION; transient antenatal Bartter syndrome-5
Parent terms: is a Bartter disease
Evidence codes: IEA electronic annotation

Associated genes (1):
- ndnl2 (necdin-like 2): implicated via orthology, IEA based on MAGED2 (Hsa)
